# integumental system mesenchyme

Organism: Mus musculus
Source: Alliance of Genome Resources curated wild-type expression
Aspect: anatomical structure

Genes expressed here (1):
- Emilin3 (elastin microfibril interfacer 3): (TS21, RNA in situ) PMID:22334695

Further genes annotated to more specific terms (45):
- Ar (androgen receptor)
- Bmp4 (bone morphogenetic protein 4)
- Ccnd1 (cyclin D1)
- Cdh2 (cadherin 2)
- Dact1 (dishevelled-binding antagonist of beta-catenin 1)
- Dkk1 (dickkopf WNT signaling pathway inhibitor 1)
- Erbb2 (erb-b2 receptor tyrosine kinase 2)
- Erbb4 (erb-b2 receptor tyrosine kinase 4)
- Esr1 (estrogen receptor 1 (alpha))
- Esr2 (estrogen receptor 2 (beta))
- Fgf7 (fibroblast growth factor 7)
- Fn1 (fibronectin 1)
- Foxd2 (forkhead box D2)
- Gli1 (GLI-Kruppel family member GLI1)
- Gli3 (GLI-Kruppel family member GLI3)
- Hmga2 (high mobility group AT-hook 2)
- Id1 (inhibitor of DNA binding 1, HLH protein)
- Id2 (inhibitor of DNA binding 2)
- Id3 (inhibitor of DNA binding 3)
- Inhba (inhibin beta-A)
- Lef1 (lymphoid enhancer binding factor 1)
- Ltbp1 (latent transforming growth factor beta binding protein 1)
- Mir206 (microRNA 206)
- Mme (membrane metallo endopeptidase)
- Neurl1a (neuralized E3 ubiquitin protein ligase 1A)
- Nrg4 (neuregulin 4)
- Ntrk2 (neurotrophic tyrosine kinase, receptor, type 2)
- Pdgfra (platelet derived growth factor receptor, alpha polypeptide)
- Plpp3 (phospholipid phosphatase 3)
- Ptch1 (patched 1)
- Rarb (retinoic acid receptor, beta)
- Rspo1 (R-spondin 1)
- S1pr2 (sphingosine-1-phosphate receptor 2)
- S1pr3 (sphingosine-1-phosphate receptor 3)
- Sdc2 (syndecan 2)
- Smad1 (SMAD family member 1)
- Smad5 (SMAD family member 5)
- Smad9 (SMAD family member 9)
- Tac1 (tachykinin 1)
- Tnc (tenascin C)
- Trps1 (transcriptional repressor GATA binding 1)
- Tshz2 (teashirt zinc finger family member 2)
- Tubb3 (tubulin, beta 3 class III)
- Twist1 (twist basic helix-loop-helix transcription factor 1)
- Vim (vimentin)

Identifier: EMAPA:35967
Parent terms: is a embryo mesenchyme; part of integumental system
Child terms with annotated genes: vibrissa mesenchyme (15); mammary mesenchyme (33)
